R2TP complex
Caenorhabditis elegans, Gene Ontology annotations

A highly conserved protein complex comprised of two ATP-dependent DNA helicases (Rvb1p and Rvb2p in yeast, Pontin52 and Reptin52 in humans), Pih1p in yeast or PIH1D1 in humans, and Tah1 in yeast or RPAP3 in humans. The complex associates with Hsp90 and is thought to have a role in assembly of large protein or protein/nucleic acid complexes. In this role it is involved in multiple processes such as box C/D snoRNP biogenesis, phosphatidylinositol-3 kinase-related protein kinase (PIKK) signaling, RNA polymerase II assembly, and others.

Identifier: GO:0097255
Parent terms: is a protein-containing complex
Aspect: cellular component
Evidence codes: IBA biological aspect of ancestor

Genes annotated directly (3):
- F32D8.4 (PIH1 N-terminal domain-containing protein): part of, IBA
- ruvb-1 (RuvB-like 1): part of, IBA
- ruvb-2 (RuvB-like 2): part of, IBA
